GO term: Toll-like receptor 4 binding
Species: Mus musculus
Database: Gene Ontology annotations
Description: Binding to a Toll-like 4 protein, a pattern recognition receptor that binds bacterial lipopolysaccharide (LPS) to initiate an innate immune response.
Identifier: GO:0035662
Synonyms: TLR4 binding
Parent terms: is a Toll-like receptor binding
Aspect: molecular function
Evidence codes: IBA biological aspect of ancestor; IEA electronic annotation; IMP mutant phenotype; IPI physical interaction; ISO sequence orthology; NAS non-traceable author statement

Genes annotated directly (3):
- Ly96 (lymphocyte antigen 96): enables, IEA
- Saa3 (serum amyloid A 3): enables, IPI with Tlr4 (has input Tlr4) PMID:18820689
- Tirap (toll-interleukin 1 receptor (TIR) domain-containing adaptor protein): enables, IBA; ISO

Shown not to apply (1):
- Dab2ip (disabled 2 interacting protein): enables, IMP PMID:19948740

Complexes and other annotated entities (4):
- Calprotectin heterodimer: enables, NAS PMID:25597447
- Calprotectin heterotetramer: enables, NAS PMID:25597447
- S100A8 complex: enables, NAS PMID:22489132
- S100A9 complex: enables, NAS PMID:23123827
